Organism: Homo sapiens
Source: ChEA3 tissue library, cervix
Content: genes co-expressed with the factor in samples of this tissue

Co-expressed genes (300):
NAA60, HSD11B2, SVIL2P, HOXA6, LIAT1, PAX9, TBC1D14, CTD-2575K13.6, OVCA2, ZP3RP, RIOX1, SULT1A2, CYP4F35P, SMPDL3B, PPP1R9B, LGI4, RAB3A, OR8T1P, ANTXRL, CD177, KIAA0040, CDK3, ORAI3, THAP3, AC093724.2,
ESRRAP2, SELENON, TMEM191A, CYP4F12, CSPG4P13, BMP8A, NRXN2, TGFBR3L, RP11-343C2.9, RP4-777O23.3, ST6GALNAC6, KRTAP5-2, CLEC3B, RP11-551L14.8, NRN1L, C1QTNF3-AMACR, RPTN, RP11-322E11.6, RP3-465N24.5, NUDT14, XXBAC-BPG181B23.6, HLA-H, C1QTNF9B, NRG2, POLDIP2,
NT5C1B, PTCHD3P1, TMEM61, LMNTD2, RP11-123K3.4, AP003419.11, YPEL3, KCNE2, ADIRF, RP13-726E6.2, RP1-302G2.5, AF011889.5, GPR146, AC027682.1, KCNK4, CYP4F29P, INPP5A, LA16C-60H5.7, RP11-17M15.2, RP13-33H18.1, ALDH3B2, CD27, DEXI, TEX14BP, SBSN,
IFITM4P, ANKFN1, RAB40AL, FAM86FP, PI16, MUC3A, SMIM10L2B, TSSK2, SAA1, GJB4, ADGRF5, FOXD3, AP002884.2, DRC11L, IGKV2D-28, PLP1, SLC7A4, IGKV1-6, RP11-81A22.5, SIGLEC22P, SEC16B, RP11-96C23.11, BTNL10P, RASA4DP, CFAP99,
RP11-795F19.5, MYADM, ANKRD20A18P, ATE1OSP, IGKV2-30, ALX3, THBS4, MUCL3, RPL13, TFF3, C16orf46, STAB2, IGHE, RPS21P4, FAM90A2P, TEKT4, RP11-343C2.7, ADAD2, IGHJ6, CCL14, RP11-23J9.6, SIGLEC6, NOS2, PLAC9, FAM90A1,
UBE2Q2P16, ST7, TRIOBP, DSG1, RP11-141C7.2, CILP, KRT78, KRTDAP, ACTG2, AC213203.1, SERGEF, E2F4, IGKJ3, TMEM191B, SPDYE18, PFN1P6, ABHD16A, CDR1, RP11-456N14.6, AL365273.1, RP11-236F9.2, DES, FER1L6, ADAMTS19, RP11-506K19.1,
SNX18P26, CTD-2666L21.1, PRR13P1, RP11-1223D19.2, LBX2, C6orf47, PKHD1L1, RP11-206L10.8, CH17-385C13.2, CDRT15, LDC1P, SSPOP, TSSK1B, FAM3D, CIDEC, RP11-763B22.3, CSPG4P11, CTC-250P20.2, RTL1, RP11-453E17.3, AC025263.3, KRT1, CYP4F24P, ITLN2, LA16C-306E5.2,
LCE3D, RP11-402G3.5, RP11-231C14.6, CRNN, CYP4F25P, HSD3BP5, CALCB, RP11-844P9.2, VPS11, CCM2L, ADAM21, AGAP12P, AK1, PFN1P3, RP11-986G18.3, IDSP1, CALML3, SHISA6, GLUD1P2, RP11-894J14.5, IGKC, ACR, RP11-307N16.6, RP11-574E24.3, PFN1P4,
LINC03124, CFAP410, RP11-478C6.2, RPL23AP51, MUC22, MRPS31P4, AC144568.4, IGKJ1, CEACAM20, RP11-402G3.3, MIPEPP3, ADH1C, MYCN, RP11-303G3.6, CLCA4, PRSS51, FAM86KP, LRRC37A6P, ZNF727, ERLEC1P1, FXYD2, IGKJ2, ERICH6, ANTXRLP1, ADAMTS17,
MYBPC1, TSPEAR, AC005779.2, SCGB2A2, ZNF57, XKR7, APOD, TRGV1, RP11-15B24.3, PGBD4P3, ACSM4, TMEM238L, NUS1P2, RP11-403P17.5, AC096579.13, GUCY2C, SAA2-SAA4, REP15, UGT2B7, PNOC, FOXS1, RAB44, GPR55, RP11-382B18.5, BMS1P21,
RP11-369J21.13, CADM3, SYT14P1, RSU1P3, IGKJ4, ANKRD20A5P, AC007875.2, SIGLEC17P, AC131097.4, RFLNA, CSNK2A3, OR2A1, CSPG4P5, PPIEL, MGAM2, MTTP, PRSS2, LRCOL1, CLDN34, GOLGA8M, TTC36, KDM8, RNF186, REG3A, RP11-166N6.3,
RP11-392E22.5, HCG22, MRPL42P4, CTD-2285G11.1, SMIM10L2A, RP11-204M4.2, MS4A15, ACSM5P1, RP11-885B4.2, TRGV2, RNY4P13, FAM238A, PPP1R2P2, HMGN2P15, H3P4, FXYD6-FXYD2, OR5BT1P, FREM1, CHST4, PGAM2, UGT2A3, NRXN1, RP11-433C9.3, H3-7, DEFB109A

Transcription factor: ZNF710 (zinc finger protein 710)
